Organism: Homo sapiens
Source: Harmonizome dataset Pathway Commons Protein-Protein Interactions
Set type: interacting protein
Association: protein-protein associations from low-throughput or high-throughput protein-protein interaction data
Measurement: association by data aggregation

Genes (1790):
A1CF, AAK1, AAMP, AARD, AARS1, ABCD3, ABCE1, ABCF1, ABLIM1, ABLIM3, ABT1, ACACA, ACADVL, ACAT1, ACBD5, ACLY, ACO2, ACOT9, ACOX1, ACP1, ACSL3, ACSL5, ACSM3, ACTA2, ACTB,
ACTBL2, ACTC1, ACTG1, ACTG2, ACTN1, ACTN4, ACTR2, ACTR3, ADAMTSL4, ADAP1, ADD1, ADD3, ADIPOR1, ADNP, AFAP1, AFDN, AGBL1, AGO1, AGO2, AGO3, AGPS, AHCY, AHNAK, AIFM1, AIMP1,
AIMP2, AIP, AK2, AKAP1, AKAP8, AKR7A2, AKT1, ALB, ALDH18A1, ALDH1B1, ALDH3A2, ALDOA, ALKBH2, ALKBH5, ALYREF, AMPD1, ANKHD1, ANKRD17, ANKRD30B, ANP32A, ANP32B, ANXA1, ANXA2, ANXA6, AP1B1,
AP2A1, AP2B1, AP2M1, AP2S1, AP3S1, APEX1, API5, APOBEC3B, APOBEC3C, APOE, APRT, APTX, AQR, ARCN1, ARF3, ARF4, ARF5, ARF6, ARFGEF2, ARG1, ARHGAP1, ARHGAP8, ARHGEF2, ARID3A, ARID3B,
ARL1, ARL2, ARPC1A, ARPC2, ARPC3, ARPC4, ARPC5, ARRB1, ASAH1, ASCC2, ASCC3, ASF1A, ASF1B, ASPH, ATAD3A, ATF2, ATG3, ATG4A, ATG4B, ATG7, ATIC, ATP1A1, ATP2A2, ATP5F1A, ATP5F1B,
ATP5F1C, ATP5F1D, ATP5ME, ATP5MF, ATP5PB, ATP5PD, ATP5PO, ATXN2L, AUH, AURKA, AURKB, AZI2, AZU1, B2M, B3GAT3, BAG4, BANF1, BASP1, BCAP31, BCAS2, BCLAF1, BEND5, BLVRB, BMI1, BMP2K,
BMS1, BOLA2, BPIFC, BTRC, BUB3, BUD23, BUD31, BYSL, BZW1, BZW2, C18orf32, C19orf53, C1QBP, CACYBP, CAD, CALCOCO2, CALD1, CALM1, CALR, CAMK1D, CAMK2D, CAMK2G, CAMKK2, CAMSAP3, CAPN1,
CAPNS1, CAPRIN1, CAPZA1, CAPZB, CAT, CAVIN1, CAVIN3, CBFB, CBL, CBLB, CBR1, CBX3, CCAR1, CCDC124, CCDC59, CCDC86, CCDC88C, CCM2L, CCT2, CCT3, CCT4, CCT5, CCT6A, CCT7, CCT8,
CD2AP, CD59, CD9, CDC42, CDC5L, CDH1, CDK1, CDK2AP1, CDK3, CDYL, CELF1, CELF2, CENPV, CFAP410, CFL1, CFL2, CGGBP1, CHCHD1, CHCHD3, CHD3, CHD4, CHERP, CHLSN, CHMP2A, CHMP4B,
CHTF18, CHTOP, CIRBP, CIZ1, CKAP4, CKAP5, CKB, CLIC1, CLINT1, CLPB, CLTA, CLTC, CLTCL1, CMAS, CMSS1, CMYA5, CNBP, CNN2, CNOT1, CNOT9, CNP, CNTN1, COA5, COASY, COBLL1,
COL17A1, COLGALT1, COPA, COPB1, COPB2, COPE, CORO1B, CORO1C, COXFA4, CPSF1, CPSF2, CPSF3, CPSF6, CPSF7, CPT1A, CRCP, CRKL, CRYBG1, CRYZ, CSDE1, CSE1L, CSNK1A1, CSNK2A1, CSNK2A2, CSNK2B,
CSTB, CSTF1, CSTF2, CSTF3, CTCF, CTNNB1, CTNND1, CTPS1, CTSD, CTSG, CTSH, CTTN, CUL3, CWF19L1, CWF19L2, CYC1, CYCS, CYFIP1, CYP2C8, CYTH1, CYTH2, CYTH3, DAP3, DAPK3, DARS1,
DARS2, DAZAP1, DBN1, DBR1, DCD, DCXR, DDB1, DDB2, DDOST, DDR1, DDRGK1, DDX1, DDX17, DDX18, DDX20, DDX21, DDX23, DDX27, DDX28, DDX39B, DDX3X, DDX3Y, DDX42, DDX46, DDX47,
DDX5, DDX50, DDX54, DDX55, DDX56, DDX6, DECR1, DECR2, DENND3, DGAT2L7P, DHCR24, DHPS, DHRS2, DHX15, DHX16, DHX30, DHX37, DHX38, DHX8, DHX9, DIAPH1, DIS3, DIS3L2, DKC1, DLAT,
DLD, DLST, DNAH1, DNAJA1, DNAJA2, DNAJB11, DNAJB12, DNAJC10, DNAJC13, DNAJC7, DNAJC9, DNM2, DNMT1, DOCK7, DPP8, DPY30, DR1, DRAP1, DRG1, DSC1, DSG1, DSP, DST, DSTN, DTYMK,
DUS3L, DUSP23, DUT, DYNC1H1, DYNC1I2, DYNC1LI1, DYNC1LI2, DYNC2H1, DYNLL1, E2F4, E2F5, EBNA1BP2, ECPAS, ECSIT, EDC4, EEF1A1, EEF1A1P5, EEF1A2, EEF1B2, EEF1D, EEF1E1, EEF1G, EEF2, EEF2K, EFTUD2,
EGFR, EHD1, EHD4, EHHADH, EIF2AK2, EIF2S1, EIF2S2, EIF2S3, EIF3A, EIF3B, EIF3C, EIF3D, EIF3E, EIF3F, EIF3G, EIF3H, EIF3I, EIF3K, EIF3L, EIF3M, EIF4A1, EIF4A3, EIF4B, EIF4E, EIF4G1,
EIF4G2, EIF4H, EIF5A, EIF5A2, EIF5B, ELAVL1, ELF1, EMD, EMG1, EML4, ENO1, ENO2, EP400, EPB41, EPB41L1, EPB41L2, EPB41L5, EPCAM, EPN1, EPPK1, EPRS1, EPS15, EPS15L1, ERAP1, ERBIN,
ERC1, ERH, ERI1, ERLIN1, ESD, ESF1, ESRP2, ESYT1, ESYT2, ETF1, ETHE1, ETV3, EWSR1, EXOSC1, EXOSC10, EXOSC2, EXOSC4, EXOSC5, EXOSC6, EXOSC7, EXOSC8, EXOSC9, EZR, F8, FAM120A,
FANCI, FAR1, FAR2, FARP1, FARSB, FASN, FASTKD2, FAU, FBL, FBXO22, FBXW11, FDFT1, FEN1, FER, FERMT3, FGFBP1, FHL2, FHOD1, FIP1L1, FKBP4, FLG2, FLII, FLNA, FLNB, FLNC,
FLOT1, FMR1, FN1, FNTA, FOSL1, FOXK1, FOXK2, FOXP1, FSCN1, FTSJ3, FUBP1, FUBP3, FUS, FXR1, FYCO1, FYTTD1, G3BP1, G3BP2, G6PD, GABARAP, GABARAPL2, GAK, GALK1, GANAB, GAPDH,
GAR1, GART, GCN1, GDF15, GEMIN2, GEMIN4, GEMIN5, GFAP, GLRX3, GLUD1, GMDS, GMFB, GMPS, GNAI3, GNB1L, GNL2, GNL3, GNPAT, GOLGA4, GOLGA7, GOLGB1, GP1BB, GPATCH4, GPKOW, GPRC5A,
GRB2, GRB7, GRPEL1, GRSF1, GRWD1, GSK3A, GSK3B, GSN, GSTK1, GSTM1, GSTM3, GSTP1, GTF2B, GTF2E1, GTF2E2, GTF2I, GTF3C1, GTF3C2, GTF3C4, GTF3C5, GTPBP1, GTPBP10, GTPBP4, GUF1, GVINP1,
GYS1, H1-0, H1-1, H1-10, H1-2, H1-3, H1-4, H1-5, H2AC12, H2AC13, H2AC14, H2AC19, H2AC20, H2AC25, H2AC4, H2AC6, H2AC7, H2AJ, H2BC1, H2BC11, H2BC12, H2BC12L, H2BC13, H2BC14, H2BC15,
H2BC17, H2BC18, H2BC21, H2BC26, H2BC3, H2BC5, H2BC7, H2BC9, H3-3A, H3-4, H3C15, H3C2, H4C6, HACD3, HADHA, HADHB, HARS1, HARS2, HBA2, HBE1, HBG1, HBG2, HBZ, HDAC3, HDAC6,
HDLBP, HEATR1, HEXIM1, HEXIM2, HIP1, HIP1R, HK2, HKDC1, HLA-A, HLA-B, HLA-H, HMGA1, HMGA2, HMGB1, HMGB2, HMGB3, HNF1A, HNF4A, HNRNPA0, HNRNPA1, HNRNPA2B1, HNRNPA3, HNRNPAB, HNRNPC, HNRNPCL1,
HNRNPD, HNRNPDL, HNRNPF, HNRNPH1, HNRNPH2, HNRNPH3, HNRNPK, HNRNPL, HNRNPLL, HNRNPM, HNRNPR, HNRNPU, HNRNPUL1, HNRNPUL2, HP1BP3, HPSE, HRNR, HS2ST1, HSBP1, HSCB, HSD17B10, HSD17B4, HSD17B8, HSDL2, HSF1,
HSP90AA1, HSP90AB1, HSP90AB2P, HSP90B1, HSPA1B, HSPA1L, HSPA4, HSPA4L, HSPA5, HSPA6, HSPA7, HSPA8, HSPA9, HSPB1, HSPD1, HSPE1, HSPH1, HTATSF1, HTRA1, HTT, IARS1, IDS, IFI16, IGF2BP1, IGF2BP2,
IGF2BP3, IGF2R, IGHG1, IK, IKBKE, IL7R, ILF2, ILF3, IMMT, IMP3, IMPDH2, INPPL1, INTS3, IPO11, IPO5, IPO7, IQCB1, IQGAP1, IQGAP2, IQSEC1, IRS4, ISG20L2, IST1, ISY1, ITGA4,
ITGA5, ITGA6, ITGB1, ITGB4, ITPR3, ITSN2, JUP, KARS1, KCNAB1, KCNAB2, KCTD12, KEAP1, KHDRBS1, KHSRP, KIDINS220, KIF2A, KIF2C, KIF5B, KIFC1, KLF16, KLHL12, KPNA2, KPNB1, KRAS, KRT1,
KRT10, KRT13, KRT14, KRT15, KRT16, KRT17, KRT18, KRT19, KRT2, KRT24, KRT27, KRT4, KRT5, KRT6A, KRT6B, KRT7, KRT71, KRT75, KRT77, KRT78, KRT8, KRT80, KRT9, KTN1, KYAT3,
LAD1, LAMA5, LAMB2, LARP1, LARP1B, LARP4, LARP4B, LARS1, LBR, LDHA, LDHB, LGALS1, LGALS3, LGALS3BP, LGALS4, LIG3, LIMA1, LIN28B, LIN37, LIN52, LIN54, LIN7C, LIN9, LLGL2, LLPH,
LMNA, LMNB1, LMO7, LONP1, LRPPRC, LRRC47, LRRC59, LRRFIP2, LSG1, LSM1, LSM12, LSM14A, LSM14B, LSM2, LSM3, LSM4, LSM6, LSM7, LTV1, LUC7L, LUC7L2, LUC7L3, LUZP1, LYAR, LYPLA1,
LYPLA2, LYZ, MACF1, MACROD1, MACROH2A1, MAGT1, MAP1A, MAP1B, MAP1LC3A, MAP1S, MAP3K11, MAP4, MAP4K4, MAP7D1, MAPK1, MAPK14, MAPK8, MAPRE1, MARCKS, MARCKSL1, MARK2, MARK3, MARK4, MARS1, MAT2A,
MATR3, MAX, MAZ, MBNL1, MCCC1, MCCC2, MCM2, MCM3, MCM4, MCM5, MCM7, MDH2, MDN1, ME2, MED1, MELK, MEMO1, METTL1, METTL16, METTL17, METTL18, MGME1, MGMT, MICU1, MICU2,
MIF, MLEC, MNDA, MOGS, MORF4L2, MOV10, MPG, MPHOSPH10, MPO, MPRIP, MRE11, MRM1, MRPL11, MRPL12, MRPL15, MRPL16, MRPL18, MRPL19, MRPL22, MRPL40, MRPL41, MRPL43, MRPL48, MRPL53, MRPL9,
MRPS11, MRPS12, MRPS14, MRPS15, MRPS16, MRPS17, MRPS18B, MRPS18C, MRPS2, MRPS22, MRPS23, MRPS26, MRPS27, MRPS28, MRPS31, MRPS34, MRPS35, MRPS7, MRPS9, MRTO4, MSH2, MSH3, MSH6, MSI2, MTAP,
MTDH, MTFMT, MTHFD1, MTHFD1L, MTREX, MVP, MX1, MYBBP1A, MYBL1, MYBL2, MYC, MYCBP2, MYH10, MYH14, MYH9, MYL12A, MYL6, MYO18A, MYO1A, MYO1B, MYO1C, MYO1E, MYO3B, MYO6, MZT2B,
NAA15, NAA38, NABP2, NACA, NAP1L1, NAPA, NARS1, NARS2, NAT10, NCAPD3, NCOA5, NCOR1, NDUFA2, NDUFAF3, NDUFS1, NDUFS2, NDUFS3, NEK1, NELFA, NELFB, NELFCD, NELFE, NEXN, NFAT5, NFATC2IP,
NFKB1, NIPSNAP1, NIPSNAP2, NME1, NME2, NME4, NMT1, NOA1, NOB1, NOC2L, NOC3L, NOC4L, NOL7, NOLC1, NOM1, NONO, NOP14, NOP16, NOP2, NOP53, NOP56, NOP9, NPLOC4, NPM1, NQO1,
NQO2, NSDHL, NSF, NSFL1C, NSMAF, NSRP1, NSUN2, NSUN4, NTPCR, NUAK1, NUCLEOLIN, NUDC, NUDT16, NUDT21, NUDT4, NUFIP2, NUMA1, NUP155, NUP188, NUP210, NUP214, NUP93, NUSAP1, NXF1, OAT,
OGDH, OPA1, P3H1, P4HB, PABPC1, PABPC4, PABPN1, PAFAH1B3, PAICS, PAIP1, PARK7, PARP1, PARP2, PATL1, PATZ1, PAWR, PAXIP1, PBXIP1, PCBP1, PCBP2, PCBP3, PCCA, PCCB, PCM1, PCMT1,
PCNA, PDAP1, PDCD10, PDCD6, PDCD6IP, PDF, PDHA1, PDIA4, PDIA6, PDLIM7, PDPK1, PDS5A, PDXK, PDZD8, PECR, PEF1, PEG10, PEG3, PES1, PFDN2, PFKL, PFKP, PFN1, PGAM1, PGAM5,
PGD, PHB1, PHB2, PHF3, PHF5A, PHGDH, PHLDB1, PHLDB2, PI4KA, PICALM, PIGK, PIGS, PIK3R2, PIM1, PIN1, PIP4K2A, PITPNB, PKM, PKN1, PKN2, PKP3, PLCD3, PLEC, PLEK2, PLIN3,
PLK1, PLLP, PLOD1, PLOD3, PLRG1, PLS1, PLS3, PMVK, PNKP, PNN, PNO1, PNP, PNPLA6, POFUT2, POLB, POLD1, POLD2, POLD3, POLDIP3, POLG, POLG2, POLR1A, POLR1C, POLR1D, POLR1G,
POLR2A, POLR2B, POLR2C, POLR2D, POLR2E, POLR2H, POLR2I, POLR3A, POLR3B, POLR3C, POLR3D, POLR3E, POLR3F, POLR3H, POLRMT, POP1, POP4, POP5, POTEE, POTEF, POU2F1, PPA1, PPIA, PPID, PPIG,
PPIH, PPIL1, PPIL4, PPL, PPP1CA, PPP1CB, PPP1CC, PPP1R10, PPP1R12A, PPP1R9B, PPP2R1A, PPP3CA, PPP6R3, PPT1, PRDX1, PRDX2, PRDX3, PRDX5, PRDX6, PRKAA1, PRKAA2, PRKAB1, PRKAB2, PRKACA, PRKAG1,
PRKAG2, PRKAR2A, PRKCA, PRKCD, PRKCI, PRKCSH, PRKDC, PRMT1, PRMT5, PRP4K, PRPF19, PRPF3, PRPF31, PRPF38B, PRPF39, PRPF4, PRPF6, PRPF8, PRRC2A, PRRC2C, PSIP1, PSMA1, PSMA2, PSMA4, PSMA6,
PSMA7, PSMB1, PSMB2, PSMB4, PSMB5, PSMC1, PSMC2, PSMC3, PSMC4, PSMC5, PSMC6, PSMD1, PSMD11, PSMD12, PSMD13, PSMD2, PSMD3, PSMD4, PSMD9, PSME3, PSPC1, PTBP1, PTBP3, PTCD1, PTCD3,
PTGES2, PTGES3, PTK2B, PTPN11, PTPN23, PTPN9, PTRH1, PTRH2, PUF60, PUM1, PUM3, PURA, PUS1, PUS7, PUS7L, PYCR1, PYCR3, QARS, QKI, QPCTL, RAB10, RAB11A, RAB35, RAB6A, RABL6,
RAC1, RAC2, RACGAP1, RACK1, RAE1, RAI14, RALA, RALB, RALY, RAMAC, RAN, RANBP1, RANBP2, RANGAP1, RAP1B, RAP2B, RARS1, RARS2, RASAL3, RASSF1, RASSF5, RAVER1, RBBP4, RBBP6, RBBP7,
RBL2, RBM10, RBM12, RBM12B, RBM14, RBM15, RBM15B, RBM17, RBM19, RBM22, RBM26, RBM27, RBM28, RBM3, RBM39, RBM4, RBM42, RBMS1, RBMS2, RBMX, RBMXL2, RBPJ, RCBTB1, RCC1, RCC2,
RCN1, RECQL, REPIN1, REPS1, RFC1, RFC2, RFC3, RFC4, RFC5, RHEB, RIF1, RNASE3, RNASEH1, RNF130, RNMT, RNPS1, RPA1, RPA2, RPA3, RPL10, RPL10A, RPL11, RPL12, RPL13, RPL13A,
RPL13AP3, RPL14, RPL15, RPL17, RPL18, RPL18A, RPL19, RPL21, RPL22, RPL23, RPL23A, RPL24, RPL26, RPL26L1, RPL27, RPL27A, RPL28, RPL3, RPL30, RPL31, RPL32, RPL34, RPL35, RPL35A, RPL36,
RPL36A, RPL36AL, RPL37, RPL37A, RPL38, RPL4, RPL5, RPL6, RPL7, RPL7A, RPL8, RPLP0, RPLP1, RPLP2, RPN1, RPN2, RPP30, RPP38, RPRD1A, RPS10, RPS11, RPS12, RPS13, RPS14, RPS15,
RPS15A, RPS16, RPS17, RPS18, RPS19, RPS19BP1, RPS2, RPS20, RPS21, RPS23, RPS24, RPS25, RPS26, RPS27, RPS27L, RPS28, RPS29, RPS3, RPS3A, RPS4X, RPS4Y1, RPS4Y2, RPS5, RPS6, RPS6KA1,
RPS6KA3, RPS6KA4, RPS6KA6, RPS7, RPS8, RPS9, RPSA, RPUSD2, RPUSD3, RRAS, RRBP1, RRP1, RRP12, RRS1, RSL1D1, RTCA, RTCB, RTRAF, RUNX1, RUVBL1, RUVBL2, RXRB, S100A10, S100A6, S100A7,
S100A8, S100A9, SAFB, SAFB2, SAMHD1, SAR1A, SAR1B, SARNP, SARS1, SART1, SART3, SATB1, SCAF11, SCAF4, SCAP, SCCPDH, SCIN, SCP2, SCRIB, SDAD1, SDCBP, SDF2L1, SDHA, SDHB, SEC22B,
SEC23A, SEC24B, SEC24C, SEC31A, SEC31B, SEC61A1, SEPTIN11, SEPTIN2, SEPTIN7, SEPTIN9, SERBP1, SERPINH1, SET, SF1, SF3A1, SF3A2, SF3A3, SF3B1, SF3B2, SF3B3, SF3B4, SF3B5, SFPQ, SFXN1, SGPL1,
SH3BP4, SHC1, SHMT2, SIK2, SIK3, SLC1A3, SLC25A1, SLC25A13, SLC25A24, SLC25A3, SLC25A4, SLC25A5, SLC25A6, SLC27A2, SLC2A1, SLC3A2, SLC4A2, SLIRP, SLTM, SLX9, SMARCA4, SMARCA5, SMARCAL1, SMARCC1, SMARCC2,
SMC4, SMCHD1, SMN2, SMTN, SMU1, SMURF2, SNAPIN, SND1, SNRNP200, SNRNP70, SNRPA, SNRPA1, SNRPB2, SNRPC, SNRPD1, SNRPD2, SNRPD3, SNRPE, SNRPF, SNRPG, SNU13, SNX3, SNX5, SOS1, SOX15,
SOX9, SPATS2L, SPECC1, SPECC1L, SPI1, SPR, SPTAN1, SPTBN1, SQOR, SQSTM1, SREK1, SRI, SRM, SRP14, SRP54, SRP68, SRP72, SRPK1, SRPRA, SRPRB, SRPX, SRRM2, SRRT, SRSF1, SRSF10,
SRSF11, SRSF2, SRSF3, SRSF4, SRSF5, SRSF6, SRSF7, SRSF9, SSB, SSBP1, SSR1, SSR4, SSRP1, STARD10, STAT5B, STAU1, STIP1, STK10, STK3, STK4, STMN1, STOM, STON2, STRAP, STRBP,
STXBP5, SUB1, SUPT4H1, SUPT5H, SUPV3L1, SURF4, SVIL, SYCP2, SYK, SYMPK, SYNCRIP, SYNE1, SYNPO, SZRD1, TAF15, TAGLN2, TANK, TAOK2, TARDBP, TARS1, TARS2, TBC1D15, TBC1D4, TBK1, TBKBP1,
TBL1XR1, TBL2, TCEANC2, TCERG1, TCF12, TCP1, TDP1, TDRD5, TECR, TF, TFAM, TFB2M, TFDP1, TFDP2, TFG, TFPI, TFRC, TGM3, THAP11, THBS1, THOC6, THRAP3, THUMPD1, THYN1, TIA1,
TIAL1, TIMM13, TIMM50, TJP1, TJP2, TKT, TLN1, TMED10, TMED2, TMED9, TMEM109, TMEM160, TMEM214, TMEM33, TMOD2, TMOD3, TMPO, TNIK, TNK1, TNK2, TNPO1, TNRC6B, TOE1, TOMM34, TOMM40,
TOP1, TOP2A, TOP3A, TOX4, TP53, TP53BP1, TPD52, TPD52L2, TPI1, TPM1, TPM2, TPM3, TPM4, TPR, TRA2A, TRA2B, TRAP1, TRIM21, TRIM25, TRIM28, TRIM29, TRIM41, TRIM56, TRMT112, TRMT2A,
TRMT6, TRMT61A, TRMT61B, TSLIG2, TSLIG3A, TSLIG3B, TSLIG3C, TSN, TSPAN8, TSR1, TTC39B, TTC9C, TTLL12, TTN, TUBA1A, TUBA1B, TUBA1C, TUBA3C, TUBA4A, TUBB, TUBB1, TUBB2A, TUBB3, TUBB4B, TUBB6,
TUFM, TXN, TYMS, U2AF1, U2AF2, U2SURP, UACA, UBA52, UBAP2L, UBB, UBC, UBE2L3, UBE2M, UBE2N, UBE2NL, UBL5, UBR4, UCK2, UFL1, UGDH, UHRF1, ULK3, UPF1, USP10, USP39,
USP7, UTP14A, UTP18, UTP23, UTP3, VAMP8, VAPA, VARS1, VARS2, VASP, VAV2, VAV3, VCAM1, VCL, VCP, VDAC1, VDAC2, VIM, VPS35, VPS51, VSNL1, VTA1, WDFY3, WDR1, WDR36,
WDR6, XAB2, XPA, XPO1, XPO5, XPO7, XRCC1, XRCC5, XRCC6, XRN2, YAE1, YARS1, YARS2, YBEY, YBX1, YBX3, YES1, YLPM1, YTHDF1, YTHDF2, YTHDF3, YWHAB, YWHAE, YWHAG, YWHAQ,
YWHAZ, ZC2HC1A, ZC3H11A, ZC3H15, ZC3H4, ZC3HAV1, ZCCHC3, ZCCHC8, ZFP91, ZFR, ZNF326, ZNF638, ZNF787, ZRANB2, ZYX

Set: SRP9
signal recognition particle 9kDa.  (NCBI Entrez Gene Database, 6726)
Link: http://www.ncbi.nlm.nih.gov/gene/6726
